Gene set: PEG3
Species: Homo sapiens
Database: Harmonizome dataset Pathway Commons Protein-Protein Interactions
Description: paternally expressed 3. In human, ZIM2 and PEG3 are treated as two distinct genes though they share multiple 5' exons and a common promoter and both genes are paternally expressed (PMID:15203203). Alternative splicing events connect their shared 5' exons either with the remaining 4 exons unique to ZIM2, or with the remaining 2 exons unique to PEG3. In contrast, in other mammals ZIM2 does not undergo imprinting and, in mouse, cow, and likely other mammals as well, the ZIM2 and PEG3 genes do not share exons. Human PEG3 protein belongs to the Kruppel C2H2-type zinc finger protein family. PEG3 may play a role in cell proliferation and p53-mediated apoptosis. PEG3 has also shown tumor suppressor activity and tumorigenesis in glioma and ovarian cells. Alternative splicing of this PEG3 gene results in multiple transcript variants encoding distinct isoforms. [provided by RefSeq, Sep 2009] (NCBI Entrez Gene Database, 5178)
Link: http://www.ncbi.nlm.nih.gov/gene/5178
Set type: interacting protein
Association: protein-protein associations from low-throughput or high-throughput protein-protein interaction data
Measurement: association by data aggregation

Genes (608):
KRT6A, RECQL, LAD1, RPS3A, MAP4, RPS23, MIA2, PRSS3, FUBP1, FXR1, SMU1, PF4V1, PCED1B, PNN, DDX3Y, HNRNPA3, RPS12, METTL1, MICU1, DAZAP1, C19orf53, SRRT, RPL26L1, KHDRBS1, RBMX,
RPL23, HNRNPL, H4C6, CCDC124, ACOT9, RPL31, YTHDF1, NLRC4, EIF4B, EXOSC4, PTBP1, ZRANB2, RTRAF, LSM14A, SF3A3, HSPA9, RFC1, MTHFD1L, CNP, TARDBP, TSLIG2, CLCA2, API5, CCT2, ITGA2,
PRMT1, SF3B2, CCT7, DPY30, FASTKD2, RUVBL1, STRAP, EPRS1, ADRA1B, SNRNP70, HNRNPU, IGF2BP2, HARS2, SNRPD1, NOLC1, RPS18, USP39, TRIM25, SYNCRIP, ASCC3, PDF, RPS29, FN1, PRPF6, PPP1R10,
RPS6, BBC3, GTF2I, CCT3, ELAVL1, RBM19, LSM7, NUCLEOLIN, TSLIG3A, DECR2, TLN2, IGHG1, TTPAL, LSM6, U2AF2, ABCF1, FGA, ITIH1, NOP56, DDX47, DMD, KRT6B, KIAA0232, POLR2C, SMURF2,
LSM1, AUH, LARP1, BUD23, KCNMA1, H1-2, HNRNPD, AGA, TJP1, POLRMT, IMP3, ESF1, TRIM28, EIF3F, POLD1, POLR2E, EIF3B, EIF2S2, RPS13, HADHB, RBM15, EML4, HNRNPA1, PECR, RPL27A,
GSN, OR8D2, DHX38, ZNF232, DDX42, TIAL1, SFPQ, VARS2, APOC3, DDX1, AP2A1, TRMT2A, DDX6, XRCC1, ASF1A, CPSF6, RPL38, MARS1, HNRNPDL, ACLY, ST13, EIF2S1, DHX9, SPAST, SCAF4,
KRT10, LUC7L, EIF5B, SNRNP200, COBLL1, ZC3H15, DDX39B, YTHDF2, POP1, SGPL1, APOA2, DDX3X, HEXIM2, TRA2B, TARS2, RBM42, H3-3A, PCDH1, PUS1, SH3BP5, EWSR1, PLAG1, RPL17, IARS1, PLA2G4F,
TFB2M, TUBB, RPL22, NELFA, APEX1, MTREX, ALB, IGKC, NCOA3, H1-5, FARP1, HEXIM1, SRSF2, GRB7, HSPA1B, RTCB, FBL, GRWD1, MCM3, HBA2, SRSF5, CSNK2B, ERI1, NPHS1, G3BP1,
SRP9, EEF1E1, DECR1, AP1M1, TRMT61A, TOX4, SERPING1, MRPS9, IGDCC4, NAA38, CTNND1, HNRNPH1, KRT13, IMPDH2, PRPF31, TCP1, GAR1, MAP4K4, DRG1, HMGB3, QTRT2, MTDH, DDX54, DARS1, SRSF6,
POLR3C, RPS28, SNRPA1, G3BP2, CDC5L, RPS17, CDC45, CACNA1I, RFC4, TIAM1, TTN, GTF2E2, RBM12, OBSL1, SNRPD3, RPS3, RSL1D1, LUC7L2, ME2, CCT5, SETX, BPIFC, SNRPC, EIF3C, CKAP5,
HNRNPLL, A1CF, SRSF4, SND1, CEP44, MSH6, HKDC1, RPL26, SLC1A5, LSM3, SIAH1, PTBP3, DNAH1, USP10, NELFE, OR2T6, AHSG, DHX15, POLR2B, EXOC6, DDX46, TSR1, EXOSC5, APOA1, LDHA,
AP4E1, LRRC59, EIF3A, MARK2, H1-4, CPSF7, CFB, SREK1, NUDT21, DBR1, SACS, OR3A2, APOC1, KRT5, CSDE1, PES1, DCD, SIAH2, EIF2S3, ASPH, CCT4, ALYREF, CPSF2, ABT1, CDCP1,
HNRNPA2B1, SRSF9, POLR1C, EIF4H, NMT1, EIF4G1, KRT1, SPATA31A7, RBM14, YTHDF3, PPBP, CIRBP, PUS7, QARS, USP7, MSH2, ALKBH5, PARP1, HSDL2, RPS15A, SSB, AIMP1, SF3B1, CRB1, RPS26,
RANBP3, RPS4X, HNRNPR, HNRNPK, ITGB5, P4HB, GTPBP1, SCN5A, CCT6A, MCM5, DHRS2, SRSF1, RPS10, GEMIN5, RPS7, EIF4E, HNRNPM, CLPB, PEG10, ADD1, PRPF8, PCBP1, PHC3, NOB1, SRSF7,
HS2ST1, MYLK3, SDAD1, APOE, LONP1, CFD, DNAJC9, SGO2, EIF3D, SRSF11, MRPS12, GTPBP10, ZC3HAV1, CFH, GARIN5B, SCAF1, RPL8, LUC7L3, SSBP1, ILF2, PABPN1, GRAP2, RPS2, RBM39, POP5,
KHSRP, PRKDC, RBM10, PRPF19, HPX, EIF4A1, EHHADH, TRMT112, POLR3D, SPATS2L, RPS4Y1, RXRB, SRSF3, JARID2, SUPT5H, NELFB, GABBR1, POLR3E, CAMTA1, RPS4Y2, APOC2, NME1, RPS27, PRKCI, ZNF292,
TAF15, RPP30, EIF3L, THRAP3, SF3A1, SRPRA, NELFCD, THUMPD1, TFAM, POLR2H, MATR3, DHX16, XRCC6, IGF2BP3, RPL5, DDX5, GJC2, MARCKS, MTHFD1, RBM3, SMARCC1, U2SURP, FEN1, LRPPRC, ATIC,
BRCA1, RPL24, UHRF1, TFPI, DCC, SF3B5, MYBBP1A, EXOSC6, TIA1, F7, AKAP8, PRSS1, XRN2, PSPC1, XRCC5, NFATC2IP, SLC9A8, FUBP3, ZC3H4, NOP9, ZNF787, SLIRP, PCBP2, PGD, AMPD3,
RPS9, RPS11, DDX21, RANBP2, GPKOW, HNRNPA0, PALB2, NOC4L, MOGS, LRRC47, RTCA, LARS1, SNRPA, F2, HMGB2, DICER1, NONO, HSPA8, PRRC2A, KRT14, POLR3A, PLK1, LYZ, FMR1, RPS14,
TTR, MPHOSPH10, LIG3, IK, HNRNPAB, SRP14, CAPRIN1, TOP1, LIMS1, EIF3E, SNRPB2, LSM14B, SNRPD2, ARRB1, HNRNPH3, MGME1, RPL35, EPB41L2, GFAP, RPS25, DDB1, TRAPPC11, GCN1, SF3B3, TUBA1C,
KPNB1, HARS1, PRP4K, CNOT1, FUS, PUF60, EFTUD2, DDX55, NME2, PBXIP1, CWF19L1, DKC1, EPB41L5, POP4, CABLES1, RPS24, ANKRD30B, TBL2, BCLAF1, NRF1, MYL4, SART1, NOA1, CHKB, RARS1,
SORBS3, EMG1, TJP2, U2AF1, DUS3L, CST3, KARS1, DTYMK, RPS8, UBAP2L, MRM1, DDX18, RPL23A, RPP38, RPL36A, NARS1, SUPV3L1, DIS3, LDB3, KRT9, NSUN2, LAT, RYR2, HMGB1, DERL1,
APOA4, RPN1, ATM, TSN, RNMT, NPLOC4, LSM2, SLA2, SHMT2, CAMSAP3, KPNA2, TRMT6, HDLBP, CPSF1, TSLIG3B, KRT16, ILF3, GTF2B, ADD3, PLOD1, RBM27, AIMP2, TSC22D1, NARS2, SUB1,
H1-10, IGF2BP1, CCAR1, H1-0, BYSL, FHOD1, PIP4K2A, NXF1, RESF1, RPL3, GTF2E1, TMEM214, PDZRN4, TRAF2, MARCKSL1, SLC25A13, PDE4B, DGKG, CHCHD1, RCC1, CROT, DDX17, HP, RRP12, SERBP1,
HNF4A, SNRPE, HNRNPF, KLK3, CALD1, GUF1, PPP1CA, RLF
